Organism: Dictyostelium discoideum
Source: Gene Ontology annotations
Aspect: cellular component
Evidence codes: IBA biological aspect of ancestor

Genes annotated directly (2):
- slbp (histone RNA hairpin-binding protein): part of, IBA
- DDB_G0277383 (hypothetical protein): part of, IBA

GO term: histone pre-mRNA 3'end processing complex
A ribonucleoprotein that binds to specific sites in, and is required for cleavage of, the 3'-end of histone pre-mRNAs. The complex contains the U7 snRNP and additional proteins, including the stem-loop binding protein (SLBP) and the exonuclease 3'hExo/Eri-1.
Identifier: GO:0071204
Synonyms: histone 3'end pre-mRNA complex
Parent terms: is a nuclear protein-containing complex; is a ribonucleoprotein complex
